# Laurence-Moon syndrome

Organism: Homo sapiens
Source: Alliance of Genome Resources disease annotations
Evidence codes: IAGP association of genotype and phenotype

A syndrome characterized by pituitary dysfunction, childhood onset ataxia, peripheral neuropathy, spastic paraplegia, and chorioretinopathy that has material basis in homozygous or compound heterozygous mutation in the PNPLA6 gene on chromosome 19p13.2.

Associated genes (1):
- PNPLA6 (patatin like domain 6, lysophospholipase): implicated, IAGP

Identifier: DOID:1930
Synonyms: LNMS
Parent terms: is a autosomal recessive disease; is a hypothalamic disease; is a syndrome; is a Multiple Abnormalities
